Transcription factor: ZNF304 (zinc finger protein 304)
Species: Homo sapiens
Database: ChEA3 tissue library, cervix
Content: genes co-expressed with the factor in samples of this tissue

Co-expressed genes (300):
ZNF530, RP11-22C8.1, RP11-779O18.2, RP11-98D18.7, TMOD4, RPL29P14, THRSP, MLLT11, TUBB1, MTND1P9, AP000662.9, GARIN4, RP11-745A24.1, PABPC1P1, MOCS3, MYL6BP1, MRPL53P1, CTC-571O20.1, TIGD6, ZMYND19P1, RP11-478H13.4, ARL10, RPL7AP65, HIGD1AP13, RP13-488H8.1,
AC019206.1, RP11-466G12.3, DNM1P38, MRPS10P1, COX6CP1, BEST4, RP11-5P18.1, SPATA2, RP11-744K17.8, FTLP8, FOXC2, RPL23AP30, FOXL1, RP11-479I16.2, AC073063.10, SEBOX, DPRXP1, DOC2GP, RP11-65N13.6, CSTF2T, GNB3, RAB41, PRR13P2, TTLL9, CRIPTOP2,
RP1-128O3.5, BTBD18, RP11-109N23.5, RPS20P21, LL0XNC01-138C3.2, TTC21A, IFNA20P, CH17-38B12.4, CHRNG, H4C7, H2BC16P, ELOCP28, ZNF860, PIGZ, JMJD6, ZBED8L, RPL29P2, AC109631.1, AC138744.2, SLC39A2, RP11-71H17.1, LARP1P1, NIFKP9, FSHR, RP13-122B23.9,
KRT18P31, RPL31P47, AC242988.1, RP11-757C15.4, ICE2P1, H1-12P, ZNF776, RP11-1017G21.3, NUP210L, ZNF586, SLC25A44, SMG8, SLC10A1, CYCSP2, DQX1, RP11-333E13.2, RP11-474L11.5, RP11-697E2.6, CTC-308K20.4, ZNF394, STK16, ZNF408, MTND5P28, ZNF614, CAND2,
CRIPTOP7, AC073072.1, EIF1AD, ASTL, ZNF79, CTC-308K20.3, MCCD1, RPL7P30, WDR38, ATG101, AC012314.19, RP11-345I18.1, TP53TG5, RP11-779O18.4, ATP6V0E1P1, RP11-200A13.3, KRT18P7, NENFP1, RP11-244E17.1, RP3-522J7.5, RP11-863K10.4, TAF7, CIMAP1A, NDUFB1P1, H4C15,
ISG20L2, DIPK1A, SYS1, ZNF416, PARP8, RPS26P43, AC004980.10, CTD-2301A4.1, RP11-548K12.1, RP11-792A8.3, RP1-39G22.4, PHLDA1, FAM181B, ARPC5L, HNRNPA3P9, KLF4P1, EIF2B2, NUAK2, MECOM, TMCO2, RP11-117N2.2, RP11-1109M24.12, AC018867.1, RP11-677M14.6, CABLES2,
KCNJ18, HASPIN, OR7E18P, BRF2, BAG5, ZNF717, SLC25A2, KYNUP2, TMPOP2, PTGDR2, DUSP4, TMED6, KRT18P34, SH2D2A, UTP3, ST7L, SLC2A3P4, KLF3P2, MTND3P23, SLA2, IFITM9P, RP3-419C19.2, HMBS, FAM180B, CCNQ,
ANKRD53, MCMDC2, AC010522.1, RP11-201O14.2, RP11-63K6.1, RP11-430L17.1, RP11-314N13.10, RPL21P121, RP11-760D2.12, RHOQP1, SENP3-EIF4A1, TSPYL4, AC010642.2, HMGB3P5, MED26, RP11-574K11.27, MTERF1, AC008759.1, ZKSCAN5, RP11-59D5__B.3, TMEM190, GPATCH3, KLF10, RBM4, PCNPP1,
RPL3L, TMEM95, CES1P2, MTCO3P29, RPL31P60, ADAM24P, ZNF263, CTC-370J7.1, DNM1P34, RP11-667M19.4, GPR61, RPL31P52, OR8B9P, CYCSP52, SLC50A1, MTIF2, AC083855.5, ARC, RP11-505K9.3, U2AF1, RPS23P5, ARRDC3, RPS15AP11, AC023347.2, OTOR,
MTND4P26, GCC1, RP11-200A13.1, POM121B, LEAP2, RP11-548K12.4, TTLL13, DNAJC30, CATSPERH, AP001187.11, ZNF576, AC241585.1, LNP1, AC011406.2, RP11-434D2.9, NUCLEOLINP1, TPI1P2, MAIP1, HNRNPA0, RP11-680G24.4, FAM86B3P, AL365181.1, NAA11, RP11-79P5.10, NPM1P19,
RP11-260A9.1, RP11-305E17.4, NOP16, GOLGA1, KCNN2, CA14, B3GALT4, CTA-276O3.4, KLK4, METTL23, RPL23AP66, AKIRIN2, AK3P5, RP11-548K12.6, SSR4P1, SNAPC5, CTD-2010I16.1, PGAM1P3, GDF9, EGR1, RP11-408I18.9, TDRD10, XXBAC-B476C20.11, TIMM10B, MAGEA2B,
DYNAP, PCP2, RPL7P42, RP11-475I24.7, CFAP141, RP1-261D10.1, LEKR1, CH17-53B9.4, RP11-203M5.6, RP11-365D23.2, ASAH2B, RBM8A, GNG7, CTB-96E2.2, ZNF597, CH17-472G23.2, PDE12, GDI2P2, NTRK1, SLC26A5, ZSCAN25, TOB2P1, TGIF1, SPATA32, SUPT4H1P1
